Organism: Dictyostelium discoideum
Source: Gene Ontology annotations
Aspect: cellular component
Evidence codes: IBA biological aspect of ancestor

Genes annotated directly (1):
- ancA (ADP/ATP translocase): part of, IBA

GO term: mitochondrial permeability transition pore complex
A protein complex that connects the inner and outer membranes of animal mitochondria and acts as a pore that can open transiently to allow free diffusion of solutes between the mitochondrial matrix and the cytosol. The pore complex is formed of the voltage-dependent anion channel (VDAC), the adenine nucleotide translocase (ANT) and cyclophilin-D (CyP-D).
Identifier: GO:0005757
Synonyms: mitochondrial PT pore complex; MPTP complex
Parent terms: is a pore complex; is a mitochondrial protein-containing complex; part of mitochondrial envelope
